Organism: Caenorhabditis elegans
Source: WormEnrichr library Phenotypes WormBase 2018
Set type: genes associated with a phenotype

Genes (25):
cdk-1, rpn-8, unc-40, par-3, met-2, pbs-2, asd-2, dpy-19, ifg-1, cct-4, fbf-1, unc-73, pha-4, xnd-1, spn-4, met-1, pgl-1, mes-2, wrm-1, cct-6, mex-3, mep-1, pas-4, mex-6, pry-1

Gene set: ectopic expression antibody WBPhenotype:0001404
